axonemal central pair projection (GO:1990718)
Mus musculus, miEAA, GO Annotations indirect mature

microRNAs (1):
mmu-miR-17-5p
